# ectopic body wall muscle

Organism: Caenorhabditis elegans
Source: WormBase phenotype annotations

Animals exhibit one or more body wall muscle cells in locations not normally found in controls.

Genes whose perturbation gives this phenotype (1):
- gld-1 (Female germline-specific tumor suppressor gld-1): (allele) WBPaper00035201

Identifier: WBPhenotype:0002492
Parent terms: is a ectopic cell
